# tubulointerstitial fibrosis

Organism: Homo sapiens
Source: Harmonizome dataset HPO Gene-Disease Associations
Set type: phenotype
Association: gene-phenotype associations by mapping disease genes to disease phenotypes
Measurement: association by data aggregation

Fibrosis that involves the tubules and interstitial tissue of the kidney. (Human Phenotype Ontology, HP_0005576)

Genes (13):
ACP5, ANTXR1, BSND, CLCN5, GBE1, MUC1, NPHP1, NPHP3, NPHP4, PKHD1, PTPRO, REN, SFTPC

Link: http://compbio.charite.de/hpoweb/showterm?id=HP:0005576
